Organism: Homo sapiens
Source: Enrichr library DisGeNET
Set type: genes associated with a disease
Resource: https://www.disgenet.org

Genes (83):
- CDON (cell adhesion associated, oncogene regulated)
- CITED2 (Cbp/p300 interacting transactivator with ED-rich tail 2)
- HLA-C (major histocompatibility complex, class I, C)
- DNAAF1 (dynein axonemal assembly factor 1)
- DNAH5 (dynein axonemal heavy chain 5)
- HAVCR2 (hepatitis A virus cellular receptor 2)
- TLR1 (toll like receptor 1)
- GDF1 (growth differentiation factor 1)
- PQBP1 (polyglutamine binding protein 1)
- CD28 (CD28 molecule)
- OTX2 (orthodenticle homeobox 2)
- IVNS1ABP (influenza virus NS1A binding protein)
- IL2 (interleukin 2)
- ZIC3 (Zic family zinc finger 3)
- IL7 (interleukin 7)
- DNAAF2 (dynein axonemal assembly factor 2)
- UBR1 (ubiquitin protein ligase E3 component n-recognin 1)
- PRRX1 (paired related homeobox 1)
- TRIM5 (tripartite motif containing 5)
- ODAD3 (outer dynein arm docking complex subunit 3)
- CCL4L1 (C-C motif chemokine ligand 4 like 1)
- SP1 (Sp1 transcription factor)
- PKD1L1 (polycystin 1 like 1, transient receptor potential channel interacting)
- EVC (EvC ciliary complex subunit 1)
- ANXA5 (annexin A5)
- ZMYND10 (zinc finger MYND-type containing 10)
- PTPN11 (protein tyrosine phosphatase non-receptor type 11)
- CFC1 (cryptic, EGF-CFC family member 1)
- ACVR2B (activin A receptor type 2B)
- IFITM3 (interferon induced transmembrane protein 3)
- DNAL1 (dynein axonemal light chain 1)
- HES7 (hes family bHLH transcription factor 7)
- DNAAF11 (dynein axonemal assembly factor 11)
- SESN1 (sestrin 1)
- CDO1 (cysteine dioxygenase type 1)
- CFAP52 (cilia and flagella associated protein 52)
- DNAAF3 (dynein axonemal assembly factor 3)
- SHH (sonic hedgehog signaling molecule)
- DNAAF5 (dynein axonemal assembly factor 5)
- PKD2 (polycystin 2, transient receptor potential cation channel)
- CCL5 (C-C motif chemokine ligand 5)
- GLI1 (GLI family zinc finger 1)
- APP (amyloid beta precursor protein)
- CFAP53 (cilia and flagella associated protein 53)
- ZFP36 (ZFP36 zinc finger CCCH-type)
- INVS (inversin)
- DYNC2LI1 (dynein cytoplasmic 2 light intermediate chain 1)
- IL6 (interleukin 6)
- MPL (MPL proto-oncogene, thrombopoietin receptor)
- ODAD2 (outer dynein arm docking complex subunit 2)
- SH3BP4 (SH3 domain binding protein 4)
- ADAMTS13 (ADAM metallopeptidase with thrombospondin type 1 motif 13)
- IL17A (interleukin 17A)
- OPRM1 (opioid receptor mu 1)
- CFAP298 (cilia and flagella associated protein 298)
- MMP21 (matrix metallopeptidase 21)
- NPHP3 (nephrocystin 3)
- PRKCSH (PRKCSH beta subunit of glucosidase II)
- KIR2DL4 (killer cell immunoglobulin like receptor, two Ig domains and long cytoplasmic tail 4)
- NODAL (nodal growth differentiation factor)
- DNAI1 (dynein axonemal intermediate chain 1)
- SPAG1 (sperm associated antigen 1)
- ANKS6 (ankyrin repeat and sterile alpha motif domain containing 6)
- DNAAF4 (dynein axonemal assembly factor 4)
- DNAI2 (dynein axonemal intermediate chain 2)
- SPP1 (secreted phosphoprotein 1)
- CIMAP3 (ciliary microtubule associated protein 3)
- CCL4L2 (C-C motif chemokine ligand 4 like 2)
- NME7 (NME/NM23 family member 7)
- CCL4 (C-C motif chemokine ligand 4)
- ANKS3 (ankyrin repeat and sterile alpha motif domain containing 3)
- LZTFL1 (leucine zipper transcription factor like 1)
- DNAH11 (dynein axonemal heavy chain 11)
- DNAAF6 (dynein axonemal assembly factor 6)
- CCR5 (C-C motif chemokine receptor 5)
- IL10 (interleukin 10)
- ITIH4 (inter-alpha-trypsin inhibitor heavy chain 4)
- EVC2 (EvC ciliary complex subunit 2)
- TNF (tumor necrosis factor)
- LTB (lymphotoxin beta)
- RSPH9 (radial spoke head component 9)
- IFNB1 (interferon beta 1)
- TRBV20OR9-2 (T cell receptor beta variable 20/OR9-2 (non-functional))

Gene list: Situs Inversus
